Gene list: PMC5100803-hyp-68-1424-s001.docx-17-Top Genes Up-Regulated
Species: Homo sapiens
Database: Enrichr library Rummagene signatures
Study: PMC5100803
Set type: gene sets mined from supplementary tables of open-access papers
Resource: https://rummagene.com/

Labelled up (9):
SMOC2, ZNF277, NMI, RNF185, DDAH1, CA2, SORD, ATXN7L1, MYH11
